Organism: Homo sapiens
Source: Harmonizome dataset GO Biological Process Annotations 2015
Set type: biological process

Genes (175):
AIDA, AKT1, AMBP, ANKRD6, ARL6IP5, AXIN1, BIRC7, BMP2, CARD9, CAV3, CCL19, CCL21, CCN2, CCR7, CD27, CDC42, COPS5, DAB2, DAB2IP, DACT1, DAXX, DBNL, DIXDC1, DNAJA1, DUSP10,
DUSP15, DUSP19, DUSP22, DUSP3, DVL2, DVL3, EDA2R, EDN1, EIF2AK2, EPHA4, EPHB1, ERCC6, F2RL1, FCER1A, FGF19, FKTN, FLT4, FOXM1, FOXO1, FZD10, FZD4, FZD5, FZD7, FZD8, GAB1,
GADD45A, GADD45B, GADD45G, GPS2, GREM1, GRIK2, GSTP1, HACD3, HDAC3, HIPK2, HIPK3, HMGCR, HRAS, IGBP1, IGF1R, IL1A, IL1B, IL1RN, IL26, ITCH, LTBR, MAGI3, MAP2K1, MAP2K2, MAP2K4,
MAP2K7, MAP3K1, MAP3K10, MAP3K11, MAP3K2, MAP3K20, MAP3K21, MAP3K3, MAP3K4, MAP3K5, MAP3K6, MAP3K7, MAP3K9, MAP4K1, MAP4K2, MAP4K4, MAP4K5, MAPK1, MAPK3, MAPK8IP1, MAPK8IP2, MAPK8IP3, MAPK9, MARVELD3, MDFI,
MDFIC, MECOM, MEN1, MID1, MINK1, MUL1, MYC, NBR1, NCOR1, NOD1, NOD2, NOX1, NRK, PAFAH1B1, PAK1, PBK, PDCD10, PDCD4, PER1, PINK1, PKN1, PLCB1, PPEF2, PRDX1, PRKN,
PTK2B, PYCARD, RAP2A, RIPK1, RIPK2, SASH1, SDCBP, SEMA4C, SERPINB3, SERPINF2, SFRP1, SFRP2, SFRP5, SH3RF1, SPAG9, STK25, STK3, SYK, TAOK1, TAOK2, TAOK3, TGFB2, TIRAP, TLR3, TLR4,
TLR6, TLR9, TNF, TNFRSF11A, TNFSF11, TNIK, TNXB, TP73, TPD52L1, TRAF2, TRAF4, TRAF6, ULK4, UNC5CL, VANGL2, VEGFA, WNT16, WNT5A, WNT7A, WNT7B, XDH, ZEB2, ZMYND11, ZNF622, ZNF675

Gene set: regulation of stress-activated mapk cascade
Any process that modulates the frequency, rate or extent of signal transduction mediated by the stress-activated MAPK cascade. (Gene Ontology, GO_0032872)
Link: http://amigo.geneontology.org/amigo/term/GO:0032872
